# mitochondrial proton-transporting ATP synthase complex assembly

Organism: Schizosaccharomyces pombe
Source: Gene Ontology annotations
Aspect: biological process
Evidence codes: IBA biological aspect of ancestor; IEA electronic annotation; ISO sequence orthology; TAS traceable author statement

The aggregation, arrangement and bonding together of a proton-transporting ATP synthase in the mitochondrial inner membrane.

Genes annotated directly (4):
- SPOM_SPBC3H7.08C (uncharacterized protein): involved in, TAS PMID:38508182
- ina17 (mitochondrial F1-FO ATP synthase peripheral stalk assembly factor Ina17): involved in, ISO
- fmc1 (F1F0 ATP synthase assembly factor Fmc1): involved in, IEA; IBA
- ina22 (protein Ina22): involved in, ISO

Genes annotated directly: involved in, IBA (5):
atp10 atp11 atp12 atp23 SPOM_SPAC1834.10C

Identifier: GO:0033615
Parent terms: is a mitochondrial respiratory chain complex assembly; is a proton-transporting ATP synthase complex assembly
